Compound: TC-G 1000
Species: Homo sapiens
Database: Probes & Drugs

Targets (6):
- ADRA1A (adrenoceptor alpha 1A): biochemical pActivity 6.96
- ADRA1B (adrenoceptor alpha 1B): biochemical pActivity 6.96
- ADRA1D (adrenoceptor alpha 1D): biochemical pActivity 6.96
- ADRA2A (adrenoceptor alpha 2A): biochemical pActivity 7.6
- ADRA2B (adrenoceptor alpha 2B): biochemical pActivity 7.0
- ADRA2C (adrenoceptor alpha 2C): biochemical pActivity 7.58
